Gene list: GOBP_NEGATIVE_REGULATION_OF_CELL_CYCLE_PHASE_TRANSITION
Species: Mus musculus
Database: MSigDB 2026.2.Mm, GO biological process
Description: negative regulation of cell cycle phase transition
Exact source: GO:1901988

Members (260):
Nabp2, Bcl2, Uimc1, Apbb1, Rb1, Usp44, Rnaseh2b, Atf2, Mir26a-1, Ik, Cdca8, Tti1, Mos, Kntc1, Birc5, Ticrr, Foxo4, Pinx1, Mad2l1, Tpra1, Dact1, Rbl1, Men1, Cdk5rap3, Ppp1r10,
Ndc80, Stk38, Wdr76, Fhl1, Hormad1, Hus1b, Nek11, Topbp1, Lcmt1, Zfp207, Rgcc, Foxn3, Atm, Klf4, Pten, Xpc, Brcc3, Mir26b, Ints3, Ccnd1, Zc3h12d, Fbxo4, Cdkn1b, Cdk2ap2, Gpnmb,
Haspin, Rps27l, Gpr15lg, Msh2, Rad1, Mad1l1, Apbb3, Atrip, Bub3, Mapk14, Vps4a, Gtpbp4, Mbd4, Fbxo7, Pkd2, Plk1, Brd4, Brca2, Zfp830, Nek1, Dcun1d3, Trip13, Tex14, Gigyf2, Bub1b,
Ccl2, Dlg1, Ccnb1, Ctdspl, Macroh2a1, Ctdsp1, Ska3, Map3k20, Zfy2, Tpr, Ufl1, Brd7, Dgkz, Mdc1, Cdc14b, Fem1b, Syf2, Klhl22, Setmar, Btn2a2, Etaa1, Rbl2, Prkdc, Trex1, Prap1,
Sox2, Clock, Nae1, Ccng1, Nuf2, H2ax, E2f7, Chek1, Pdik1l, Zfyve19, Ttk, Cdk5rap2, Tiprl, Chfr, Eme1, Atf5, Cdt1, Ercc6, Nbn, Muc1, Rad21, Brsk1, Brcc3dc, Gjc2, Prpf19,
Triap1, Dtx3l, Stk35, Ier3, Psmg2, Acvr1, Parp9, Plk3, Mbtps1, Dna2, Hus1, Inip, Inhba, Zwilch, Cep63, Ptpn11, Gas1, Brca1, Rad51, Rad50, Zfp36l2, Rad9a, Xrcc3, Ovol1, Dusp1,
Gpr132, Incenp, Nsun2, Prox1, Abraxas1, Trim39, Zwint, Cacnb4, E2f1, Cry1, Apbb2, Taok2, Clspn, Hexim2, Cdk1, Mad2l1bp, Taok3, Bub1, Usp28, Dot1l, Timeless, Mus81, Chmp4c, Miip, Cdkn2b,
Prmt2, Taok1, Zfp655, Apc, Cdc20, Cdc5lrt8, Fzr1, Babam1, Eif2ak4, Ppp2r3d, Hormad2, Khdc3, Rnf168, Mir26a-2, Dync1li1, Fam107a, Bard1, Kank2, Prpf4b, Fancd2, Cenpe, Ctdsp2, Cdkn1c, Blm, Aurkb,
Dtl, Wee1, Wac, Cdc5lrt9, Aven, Sde2, Spc25, Gnb1l, Trp53, Pabir1, D7Ertd443e, Arhgap33os, Chek2, Ska1, Ccar2, Tipin, Cdc5l, Rbbp8, Zfp36l1, Donson, Cdc73, Hinfp, Spc24, Creb3l1, Babam2,
Rhno1, Tsnax, Cdkn2d, Trp53bp1, Rpa2, Myo16, Crlf3, Gen1, Anapc15, Nabp1, Ezh2, Mrnip, Cdkn1a, Fbxo5, Pkmyt1, Rad9b, Zw10, Jade1, Rad17, Mre11a, Lyn, Ints7, Eme2, Susd2, Slfn1,
Cep192, Atr, Fbxo31, Mbtps2, Nop53, Spdl1, Rint1, Knl1, Rfwd3, Cul4a
